# regulation of cardiac muscle cell proliferation (GO:0060043)

Organism: Rattus norvegicus
Source: miEAA, GO Annotations indirect mature

microRNAs (1):
- rno-miR-1-3p
